Organism: Rattus norvegicus
Source: PathWhiz, Enrichment Map gene sets
Note: members projected from human orthologs

Genes (17):
- Bckdhb (branched chain keto acid dehydrogenase E1 subunit beta)
- Mcee (methylmalonyl CoA epimerase)
- Hibch (3-hydroxyisobutyryl-CoA hydrolase)
- Acss3 (acyl-CoA synthetase short-chain family member 3)
- Acadm (acyl-CoA dehydrogenase medium chain)
- Mlycd (malonyl-CoA decarboxylase)
- Pccb (propionyl-CoA carboxylase subunit beta)
- Dbt (dihydrolipoamide branched chain transacylase E2)
- Acaca (acetyl-CoA carboxylase alpha)
- Acat1 (acetyl-CoA acetyltransferase 1)
- Abat (4-aminobutyrate aminotransferase)
- Dld (dihydrolipoamide dehydrogenase)
- Ldhal6b (lactate dehydrogenase A-like 6B)
- Echs1 (enoyl-CoA hydratase, short chain 1)
- Acss1 (acyl-CoA synthetase short-chain family member 1)
- Bckdha (branched chain keto acid dehydrogenase E1 subunit alpha)
- Aldh6a1 (aldehyde dehydrogenase 6 family, member A1)

Pathway: Malonyl-CoA Decarboxylase Deficiency
Identifier: PW000478
